ubiquitin-ubiquitin ligase activity
Xenopus tropicalis, Gene Ontology annotations

Isoenergetic transfer of ubiquitin from one protein to an existing ubiquitin chain via the reaction X-ubiquitin + Y-ubiquitin = Y-ubiquitin-ubiquitin + X, where both the X-ubiquitin and Y-ubiquitin-ubiquitin linkages are thioester bonds between the C-terminal glycine of ubiquitin and a sulfhydryl side group of a cysteine residue.

Identifier: GO:0034450
Synonyms: E4
Parent terms: is a ubiquitin protein ligase activity
Aspect: molecular function
Evidence codes: IBA biological aspect of ancestor; IEA electronic annotation

Genes annotated directly (4):
- ube4a (ubiquitination factor E4A): enables, IEA; IBA
- ube4b (ubiquitination factor E4B): enables, IEA; IBA
- ubox5 (U-box domain containing 5): enables, IBA
- ubr5 (ubiquitin protein ligase E3 component n-recognin 5): enables, IBA
